Organism: Homo sapiens
Source: GenCC gene-disease validity submissions

Genes (1):
- ARCN1 (archain 1 coat protein complex I subunit delta): strong (autosomal dominant, Labcorp Genetics (formerly Invitae)) PMID:27476655; strong (autosomal dominant, G2P) PMID:27476655 PMID:31075182; strong (autosomal dominant, PanelApp Australia) PMID:27476655 PMID:33154040; supportive (autosomal dominant, Orphanet) PMID:35300924

Disease: short stature, rhizomelic, with microcephaly, micrognathia, and developmental delay
Identifier: MONDO:0014948
